Organism: Xenopus laevis
Source: Gene Ontology annotations
Aspect: biological process
Evidence codes: IEA electronic annotation

Genes annotated directly: acts upstream of or within, IEA (8):
dnaja3.L, dnaja1.S, dnaja4.L, dnaja2.L, dnaja4.2.S, dnaja2.S, dnaja1.L, dnaja3.S

Further genes annotated to more specific terms (4):
hikeshi.L tpr.S sumo1.L vcp.S

GO term: response to heat
Any process that results in a change in state or activity of a cell or an organism (in terms of movement, secretion, enzyme production, gene expression, etc.) as a result of a heat stimulus, a temperature stimulus above the optimal temperature for that organism.
Identifier: GO:0009408
Parent terms: is a response to stress; is a response to temperature stimulus
Child terms with annotated genes: cellular response to heat (4)
